# CAAUAGA

Organism: Arabidopsis thaliana
Source: miEAA, miRBase Seed family mature

microRNAs (1):
ath-miR860
